Organism: Homo sapiens
Source: Probes & Drugs

Targets (20):
- ABCB1 (ATP binding cassette subfamily B member 1): inhibitor
- ADRA1A (adrenoceptor alpha 1A): biochemical pActivity 6.16
- ADRA1B (adrenoceptor alpha 1B): biochemical pActivity 6.16
- ADRA1D (adrenoceptor alpha 1D): biochemical pActivity 6.16
- CACNA1C (calcium voltage-gated channel subunit alpha1 C): biochemical pActivity 6.13
- CACNA1D (calcium voltage-gated channel subunit alpha1 D): biochemical pActivity 6.13
- CACNA1S (calcium voltage-gated channel subunit alpha1 S): biochemical pActivity 6.13
- CHRM1 (cholinergic receptor muscarinic 1): biochemical pActivity 7.14
- CHRM2 (cholinergic receptor muscarinic 2): biochemical pActivity 7.14
- CHRM3 (cholinergic receptor muscarinic 3): biochemical pActivity 7.14
- CHRM4 (cholinergic receptor muscarinic 4): biochemical pActivity 7.14
- CHRM5 (cholinergic receptor muscarinic 5): biochemical pActivity 7.14
- KCNMA1 (potassium calcium-activated channel subfamily M alpha 1): blocker; biochemical pActivity 5.0
- KCNN2 (potassium calcium-activated channel subfamily N member 2): inhibitor; biochemical pActivity 6.51; cellular pActivity 6.51
- KCNN3 (potassium calcium-activated channel subfamily N member 3): inhibitor; biochemical pActivity 6.34; cellular pActivity 6.34
- KMT2A (lysine methyltransferase 2A): biochemical pActivity 4.4
- MEN1 (menin 1): biochemical pActivity 4.4
- REP: biochemical pActivity 5.52
- RORC (RAR related orphan receptor C): biochemical pActivity 4.55
- TP53 (tumor protein p53): biochemical pActivity 4.5

Compound: TETRANDRINE
